Organism: Homo sapiens
Source: KEA3, ARCHS4.coexp library
Content: genes co-expressed with the kinase across public RNA-seq samples

Co-expressed genes (300):
ABCA9, ACBD7, ACOT11, ACOXL, ADAM32, ADAMTSL3, ADGRD2, AGO3, AKR1B15, AMD1P4, AP4S1, ASB3, ASPA, ATP10B, ATP1A4, ATP6V0D2, ATP9B, BCAS4, C5AR2, CA5A, CA5B, CABP4, CARD14, CASP10, CATIP,
CATSPERG, CCDC122, CCDC125, CCDC169, CCDC30, CCNB3P1, CD84, CEACAM22P, CFAP221, CFAP69, CFAP74, CFAP92, CHST12, CHST6, CLN3, CLN5, CNKSR3, CNN2P2, CNN2P3, CNR2, CRPPA, CYB561A3, CYB5R4, CYB5R5, CYP27C1,
CYSLTR1, DAPK2, DMAC2L, EFCAB12, ELOCP13, ELOCP9, EPPIN, ETFBKMT, F2RL3, FAAP24, FAM221A, FAM227A, FAM228B, FBXL20, FBXO15, FBXO48, FCAR, FKBP4P6, FOXL2NB, FRK, GABPB2, GADL1, GALR1, GEMIN6, GK5,
GLB1L3, GLIPR1L2, GRAMD4P3, GSTO2, GTF2IP7, GTF2IRD2, GYG2P1, HCAR1, HELB, HERC2P5, HERC2P8, HINFP, HLA-DQA1, HNRNPA1P54, HTN1, HTN3, HTRA4, HYKK, IDO2, IGHD1-1, IGHD1-14, IGHD1-20, IGHD1-26, IGHD1-7, IGHD1OR15-1A,
IGHD1OR15-1B, IGHD2-21, IGHD3OR15-3A, IGHD3OR15-3B, IGHD4-11, IGHD4-17, IGHD4-23, IGHD4-4, IGHD4OR15-4A, IGHD4OR15-4B, IGHD5-12, IGHD5-18, IGHD5-24, IGHD5-5, IGHD5OR15-5A, IGHD5OR15-5B, IGHD6-13, IGHD6-19, IGHD6-25, IGHD6-6, IGHD7-27, IGHV1OR16-2, IGHVII-67-1, IGHVIII-22-2, IGSF6,
INO80C, INTU, IZUMO2, KCNG4, KCNJ5, KCNK6, KCNV1, KCTD19, KIF6, KIR3DX1, KMO, KRTAP5-14P, KYNU, LAIR1, LHFPL5, LRRC36, LRRC57, LRRC74B, LUZP6, LYPD5, LYRM7, MANSC1, MAS1, MCF2L2, METTL21A,
MGAT4C, MOGAT3, MORN3, MPV17L, MR1, MRPS17P1, MS4A7, MTFMT, MTND4P30, MYCBPAP, MYLK3, NEK5, NMNAT1, NMTRS-TGA3-1, NPAP1, NPFFR1, NUGGC, NXNL2, ODF2L, OLA1P2, OLA1P3, OPA3, OPHN1, OPRD1, OR7D2,
P2RX4, P2RX5-TAX1BP3, PCBD2, PCDHA4, PCDHB1, PCDHGA6, PCDHGA8, PDCD6IPP2, PDE4C, PDZD7, PGBD4, PKD1L2, PLA2G4C, POLN, POU5F2, PPP5D1P, PRR19, PRSS27, PRXL2C, PSPN, PTGR2, PXMP4, RAD51D, RASGRP3, RBM22P2,
RDH13, RILPL1, RILPL2, RPAP2, RPS6KA5, RRN3P1, SDCCAG8, SFT2D2, SFXN2, SH2D3A, SHISA9, SLC14A2, SLC1A6, SLC24A4, SLC27A5, SLC35A3, SLC35E3, SLC52A1, SLC7A14, SLFN12L, SNRPCP19, SPATA6L, SPIRE2, SPRYD4, STPG1,
SULT1B1, TAF8, TCAF2, TCEANC2, TCF23, TFEC, TIGD1, TLCD2, TMEM106A, TMEM192, TMEM212, TMEM213, TMEM236, TMEM266, TOGARAM2, TPH2, TRAPPC2, TRBD1, TRDD1, TRDD2, TRDD3, TRIM60P10Y, TRIM72, TRIM73, TSLIG3C,
TSPAN10, TSPY16P, TSPY21P, TTC7B, UBXN2A, USHBP1, USP8, WDPCP, WFDC1, WHAMMP3, WTIP, ZBTB3, ZBTB8A, ZBTB8B, ZFAND4, ZFP14, ZKSCAN3, ZNF101, ZNF19, ZNF26, ZNF264, ZNF321P, ZNF382, ZNF383, ZNF385C,
ZNF431, ZNF471, ZNF490, ZNF500, ZNF506, ZNF527, ZNF554, ZNF556, ZNF557, ZNF562, ZNF665, ZNF670-ZNF695, ZNF674, ZNF70, ZNF713, ZNF716, ZNF726, ZNF774, ZNF785, ZNF793, ZNF8, ZNF835, ZNF843, ZNF891, ZNF969P

Kinase: SGK3 (serum/glucocorticoid regulated kinase family member 3)
